# regulation of phospholipid biosynthetic process (GO:0071071)

Organism: Mus musculus
Source: miEAA, GO Annotations indirect mature

microRNAs (3):
mmu-miR-340-5p, mmu-miR-17-5p, mmu-miR-181a-5p
